# idiopathic scoliosis

Organism: Caenorhabditis elegans
Source: Alliance of Genome Resources disease annotations
Evidence codes: IEA electronic annotation

A scoliosis with no known cause.

Associated genes (12):
- dpy-19 (C-mannosyltransferase dpy-19): implicated via orthology, IEA based on dpy19l1l (Dre)
- F43B10.1 (EF-hand domain-containing protein): implicated via orthology, IEA based on ppp2r3b (Dre)
- F47G4.4 (WD_REPEATS_REGION domain-containing protein): implicated via orthology, IEA based on katnb1 (Dre)
- prmt-5 (Protein arginine N-methyltransferase 5): implicated via orthology, IEA based on Prmt5 (Mmu)
- ptp-2 (Tyrosine-protein phosphatase non-receptor type ptp-2): implicated via orthology, IEA based on Ptpn11 (Mmu)
- rnt-1 (Runt-related transcription factor rnt-1): implicated via orthology, IEA based on Runx3 (Mmu)
- snf-2 (Transporter): implicated via orthology, IEA based on SLC6A9 (Hsa)
- snf-5 (Sodium-dependent transporter snf-5): implicated via orthology, IEA based on SLC6A9 (Hsa)
- snf-7 (Transporter): implicated via orthology, IEA based on SLC6A9 (Hsa), slc6a9 (Dre)
- T22D1.5 (EF-hand domain-containing protein): implicated via orthology, IEA based on ppp2r3b (Dre)
- zipt-15 (Zinc transporter ZIP8): implicated via orthology, IEA based on slc39a8 (Dre)
- zipt-16 (Zrt (ZRT), Irt- (IRT-) like Protein Transporter): implicated via orthology, IEA based on slc39a8 (Dre)

Identifier: DOID:0060250
Parent terms: is a scoliosis
